# vertebrate eye-specific patterning

Organism: Rattus norvegicus
Source: Gene Ontology annotations
Aspect: biological process
Evidence codes: ISO sequence orthology

Early postnatal vertebrate developmental process, during which axons of retinal ganglion cells (RGCs), transmitting overlapping inputs from both eyes, segregate into distinct eye-specific non-overlapping regions in the dorsal lateral geniculate nucleus (dLGN) of the thalamus.

Genes annotated directly (3):
- C1qa (complement C1q A chain): involved in, ISO
- C3 (complement C3): involved in, ISO
- Itgam (integrin subunit alpha M): involved in, ISO

Identifier: GO:0150064
Synonyms: vertebrate eye-specific segregation
Parent terms: is a regionalization; part of central nervous system development; part of visual system development
